increased serotonin level
Mus musculus, Mouse Genome Informatics, Mammalian Phenotype annotations of single-gene genotypes

increase in the amount of biochemical messenger and regulator, found in the CNS, gastrointestinal tract, and produced by platelets that mediates neurotransmission, gastrointestinal motility, hemostasis, and cardiovascular integrity

Identifier: MP:0010069
Synonyms: increased 5-HT level; increased 5-hydroxytryptamine level; increased enteramine level; increased hydroxytryptamine level
Parent terms: is a abnormal serotonin level; is a increased hormone level

Genes whose perturbation gives this phenotype (25):
- Adgrl3 (adhesion G protein-coupled receptor L3): Adgrl3<Gt(S17-5H1)Sor>/Adgrl3<Gt(S17-5H1)Sor> PMID:22575564
- Apba2 (amyloid beta precursor protein binding family A member 2): Apba2<tm1Tsuz>/Apba2<tm1Tsuz> PMID:19420255
- Arhgef10 (Rho guanine nucleotide exchange factor 10): Arhgef10<tm1.1Ssfg>/Arhgef10<tm1.1Ssfg> PMID:29456827
- Cdk5r1 (cyclin dependent kinase 5, regulatory subunit 1): Cdk5r1<tm1Lht>/Cdk5r1<tm1Lht> PMID:20832057
- Cmya5 (cardiomyopathy associated 5): Cmya5<tm1Cap>/Cmya5<tm1Cap> PMID:34037836
- En2 (engrailed 2): En2<tm1Alj>/En2<tm1Alj> PMID:16935268
- Foxp2 (forkhead box P2): Foxp2<tm2.2Woen>/Foxp2<+> PMID:19490899
- Fyn (Fyn proto-oncogene, Src family tyrosine kinase): Fyn<tm1Yik>/Fyn<tm1Yik> PMID:11834300
- Gpr88 (G-protein coupled receptor 88): Gpr88<tm1.2Ics>/Gpr88<tm1.2Ics> PMID:26188600
- Gstm1 (glutathione S-transferase, mu 1): Gstm1<tm1Gcw>/Gstm1<tm1Gcw> PMID:20178820
- Lrp5 (low density lipoprotein receptor-related protein 5): Lrp5<tm1Kry>/Lrp5<tm1Kry> PMID:19041748; Lrp5<tm1Kry>/Lrp5<+> PMID:19041748
- Maged1 (MAGE family member D1): Maged1<tm1Tnab>/Y PMID:22457503; Maged1<tm1Tnab>/Maged1<tm1Tnab> PMID:22457503
- Maoa (monoamine oxidase A): Maoa<Tg(H2-K1-Ifnb1)8Seif>/Y PMID:7792602; Maoa<Tg(H2-K1-Ifnb1)8Seif>/? PMID:10844034
- Mpst (mercaptopyruvate sulfurtransferase): Mpst<tm1.1Nori>/Mpst<tm1.1Nori> PMID:23759691
- Pcdha: Pcdha<tm3Tyag>/Pcdha<tm3Tyag> PMID:19625505
- Slc17a3 (solute carrier family 17 (sodium phosphate), member 3): Slc17a3<em1Araka>/Slc17a3<em1Araka> PMID:38641061
- Slc6a3 (solute carrier family 6 (neurotransmitter transporter, dopamine), member 3): Slc6a3<tm1Rbl>/Slc6a3<tm1Rbl> PMID:25331903
- Slc6a4 (solute carrier family 6 (neurotransmitter transporter, serotonin), member 4): Slc6a4<tm2.1Rbl>/Slc6a4<tm2.1Rbl> PMID:22431635
- Slc6a8 (solute carrier family 6 (neurotransmitter transporter, creatine), member 8): Slc6a8<tm1.2Clar>/Y PMID:21249153
- Stx1a (syntaxin 1A (brain)): Stx1a<tm1Tfuj>/Stx1a<tm1Tfuj> PMID:20576034
- Taar1 (trace amine-associated receptor 1): Taar1<tm1Mmil>/Taar1<tm1Mmil> PMID:22114263
- Tdo2 (tryptophan 2,3-dioxygenase): Tdo2<tm1Tnak>/Tdo2<tm1Tnak> PMID:19323847
- Th (tyrosine hydroxylase): Th<tm2Te>/Th<tm2Te> PMID:12704806
- Tnf (tumor necrosis factor): Tnf<tm1Sek>/Tnf<tm1Sek> PMID:11063830
- Ube3a (ubiquitin protein ligase E3A): Ube3a<tm1Alb>/Ube3a<+> PMID:22916201
